GO term: progesterone metabolic process
Species: Macaca mulatta
Database: Gene Ontology annotations
Description: The chemical reactions and pathways involving progesterone, a steroid hormone produced in the ovary which prepares and maintains the uterus for pregnancy. Also found in plants.
Identifier: GO:0042448
Synonyms: progesterone metabolism
Parent terms: is a C21-steroid hormone metabolic process; is a ketone metabolic process; is a olefinic compound metabolic process
Child terms with annotated genes: progesterone biosynthetic process (1)
Aspect: biological process
Evidence codes: IBA biological aspect of ancestor; IEA electronic annotation; ISS sequence or structural similarity

Genes annotated directly (7):
- AKR1C1 (aldo-keto reductase family 1, member C1 (dihydrodiol dehydrogenase 1; 20-alpha (3-alpha)-hydroxysteroid dehydrogenase)): involved in, ISS
- AKR1C2 (aldo-keto reductase family 1, member C2): involved in, IBA
- CYP17A1 (cytochrome P450 family 17 subfamily A member 1): involved in, IEA; IBA; ISS
- CYP21A2 (cytochrome P450 family 21 subfamily A member 2): involved in, IBA
- CYP46A1 (cytochrome P450 family 46 subfamily A member 1): involved in, IEA
- DHRS9 (dehydrogenase/reductase 9): involved in, IEA
- LOC711440 (aldo-keto reductase family 1 member C3): involved in, IBA; IEA

Further genes annotated to more specific terms (1):
- HSD3B1 (hydroxy-delta-5-steroid dehydrogenase, 3 beta- and steroid delta-isomerase 1)
